GO term: acireductone dioxygenase (Ni2+-requiring) activity
Species: Rattus norvegicus
Database: Gene Ontology annotations
Description: Catalysis of the reaction: 1,2-dihydroxy-5-(methylthio)pent-1-en-3-one + O2 = 3-(methylthio)propanoate + CO + formate.
Identifier: GO:0010308
Parent terms: is a oxidoreductase activity, acting on single donors with incorporation of molecular oxygen, incorporation of two atoms of oxygen
Aspect: molecular function
Evidence codes: IEA electronic annotation; ISO sequence orthology

Genes annotated directly (1):
- Adi1 (acireductone dioxygenase 1): enables, IEA; ISO
